GO term: amino acid:sodium symporter activity
Species: Pseudomonas aeruginosa PAO1
Database: Gene Ontology annotations
Description: Enables the transfer of a solute or solutes from one side of a membrane to the other according to the reaction: amino acid(out) + Na+(out) = amino acid(in) + Na+(in).
Identifier: GO:0005283
Synonyms: sodium/excitatory amino acid symporter activity; sodium:amino acid symporter activity
Parent terms: is a amino acid:monoatomic cation symporter activity; is a solute:sodium symporter activity
Child terms with annotated genes: neutral L-amino acid:sodium symporter activity (1); proline:sodium symporter activity (1); glutamate:sodium symporter activity (1)
Aspect: molecular function
Evidence codes: IEA electronic annotation

Genes annotated directly (3):
- PA2533 (sodium:alanine symporter): enables, IEA
- PA3641 (amino acid permease): enables, IEA
- PA2252 (AGCS sodium/alanine/glycine symporter): enables, IEA

Further genes annotated to more specific terms (3):
- putP (sodium/proline symporter PutP)
- PA2042 (serine/threonine transporter SstT)
- gltS (glutamate/sodium ion symporter GltS)
